# corneal disease

Organism: Danio rerio
Source: Alliance of Genome Resources disease annotations
Evidence codes: IEA electronic annotation

An eye disease that affects the cornea, which is the transparent surface of the eye that assists in light refraction.

Associated genes (5):
- cd4-1 (CD4-1 molecule): implicated via orthology, IEA based on Cd4 (Rno)
- il1fma (interleukin-1 family member A): implicated via orthology, IEA based on IL1RN (Hsa)
- neurog1 (neurogenin 1): implicated via orthology, IEA based on NEUROG1 (Hsa)
- si:ch211-241b2.5 (si:ch211-241b2.5): implicated via orthology, IEA based on Cd274 (Rno)
- tnfaip6 (tumor necrosis factor, alpha-induced protein 6): implicated via orthology, IEA based on TNFAIP6 (Hsa)

Further genes annotated to more specific terms (160):
aldh18a1, apoea, apoeb, b3glcta, b3glctb, bdnf, bmp4, c3a.1, c3a.2, c3a.3, c3a.4, c3a.6, c3b.1, c3b.2, caprin2, cat, ccr11.1, ccr2, cdkn1a, chst6, clu, col17a1a, col17a1b, col1a1a, col1a1b,
col8a2, cpamd8, cxcl8a, cxcl8b.1, cxcl8b.3, cyp1b1, cyp4v2a, cyp4v2b, dcn, ddr2a, ddr2b, elna, elnb, elovl4a, elovl4b, epcam, fga, fgf2, flt1, foxc1a, foxc1b, foxe3, gjb8, grhl2a, grhl2b,
gsna, gsnb, gstm.1, gstm.2, hgfa, hgfb, hmgn2, il10, il17a/f1, il17a/f3, il1b, il6, itgav, kdr, kera, krt5, krt8, krt96, krt97, loxhd1a, loxhd1b, m17, maml1, mcoln1a, mcoln1b,
mhc1uba, mhc1uma, mhc1zba, mhc1zca, mhc1zda, mhc1zea, mhc1zfa, mhc1zja, mmp14a, mmp14b, mmp2, mmp9, muc5d, nlrc11, nlrc7, nlrc8, nlrc9, nlrp12l, nlrp3, nlrp3l2, ogg1, pax6a, pax6b, pecam1a, pecam1b,
pikfyve, pitx2, pitx3, plcb3, pon1, ppip5k2, prdm5, prdx3, pycr1a, pycr1b, rad54l, rnh1, serpinf1, si:ch211-133h13.1, si:ch211-149a19.3, si:ch211-181d7.1, si:ch211-181d7.2, si:ch211-187g4.1, si:ch211-196h16.5, si:ch211-207e19.2, si:ch211-226o13.1, si:ch211-76m11.3, si:ch73-24k9.2, si:ch73-286h23.3, si:dkey-11n14.1,
si:dkey-121n8.5, si:dkey-121n8.7, si:dkey-165e24.1, si:dkey-230i18.2, si:dkey-23k10.2, si:dkey-26m3.3, si:dkey-71l4.3, si:dkey-71l4.4, si:dkey-7i4.1, si:dkey-82i20.1, si:dkeyp-100h4.1, si:dkeyp-15a6.2, si:dkeyp-77c4.1, slc4a11, tcf4, tead1a, tead1b, tgfbi, tlr2, tlr4ba, tnfa, tnfb, tp53, tsc1a, tsc1b,
tuba7l, ubiad1, vegfaa, vegfab, vegfc, vsx1, zeb1a, zeb1b, zgc:158846, znf469

Identifier: DOID:10124
Synonyms: corneal diseases
Parent terms: is a eye disease
Child terms with annotated genes: pterygium (16); sclerocornea (16); cornea plana (1); ring dermoid of cornea (1); keratoconus (14); trachoma (18); corneal neovascularization (8); corneal degeneration (1); corneal dystrophy (47); keratitis (55); Brittle Cornea Syndrome (2); Corneal Opacity (14)
